Organism: Homo sapiens
Source: DisGeNET, all sources
Class: Disease or Syndrome

Score 0.1 to 0.3 (1):
GJB1

Score below 0.1, mostly text-mined (6):
PRPS1 AR GFAP PMP22 AIFM1 GJC2

Disease: X-linked hereditary motor and sensory neuropathy
UMLS: C4551551
